Set: peptide cross-linking (GO:0018149)
Species: Drosophila melanogaster
Database: FlyEnrichr library GO Biological Process GeneRIF
Set type: genes linked to the term through PubMed papers that mention both

Genes (13):
- cher (cheerio)
- crb (crumbs)
- CycE (Cyclin E)
- Df31 (Decondensation factor 31)
- fs(1)M3 (female sterile (1) M3)
- fs(1)N (female sterile (1) Nasrat)
- Moe (Moesin)
- pbl (pebble)
- Rel (Relish)
- rib (ribbon)
- Sema1a (Semaphorin 1a)
- Tg (Transglutaminase)
- vari (varicose)
